Organism: Homo sapiens
Source: miEAA, miRTarBase mature

microRNAs (14):
hsa-miR-411-3p, hsa-miR-4251, hsa-miR-4311, hsa-miR-3617-5p, hsa-miR-641, hsa-miR-4329, hsa-miR-6761-5p, hsa-miR-193b-3p, hsa-miR-548ao-5p, hsa-miR-6770-5p, hsa-miR-582-3p, hsa-miR-548ax, hsa-miR-379-3p, hsa-miR-1253

microRNA set: MYL12B
